Organism: Rattus norvegicus
Source: Alliance of Genome Resources disease annotations
Evidence codes: IEA electronic annotation

Associated genes (1):
- Pura (purine rich element binding protein A): implicated via orthology, IEA based on PURA (Hsa)

Disease: autosomal dominant intellectual developmental disorder 31
An autosomal dominant intellectual developmental disorder that has material basis in an autosomal dominant mutation of the PURA gene on chromosome 5q31.3.
Identifier: DOID:0070061
Synonyms: autosomal dominant mental retardation 31; autosomal dominant non-syndromic intellectual disability 31; GLOBAL DEVELOPMENTAL DELAY-VISUAL ANOMALIES-PROGRESSIVE CEREBELLAR ATROPHY-TRUNCAL HYPOTONIA SYNDROME; MRD31; NEDRIHF; neurodevelopmental disorder with neonatal respiratory insufficiency, hypotonia, and feeding difficulties
Parent terms: is a autosomal dominant intellectual developmental disorder
